Gene set: Reticular nucleus of the thalamus
Species: Mus musculus
Database: Enrichr library Allen Brain Atlas
Set type: genes expressed above or below the brain average in a brain structure
Resource: http://www.brain-map.org/

Up-regulated or higher (301):
Kitl, Ccdc125, Fam20c, Bmper, Hoxb8, Igfals, Cel, Ankmy1, Inpp5a, Wfdc5, Tcn2, Inhbb, Sntg2, Rorb, Surf6, Or52b4, Plch1, Isl1, Ccdc27, Fam151b, Slc39a8, Galnt6, Mcat, Grin2c, Myo1d,
Atg4a, Trim59, Rab37, Cdc42ep2, Far2, Stard9, Cd9, Mageb5, Socs6, Rasgrp4, Chst8, Omd, Vipr2, Fem1c, Eif2a, Tjp1, Sdf2l1, TAS2R4, AIM1, Galnt5, Nell1, Itgae, Magee2, Ifng, Adcy10,
Ttyh2, Rasd2, Zfp804a, Coch, Gbe1, Tspan2, Tln2, Cd82, C3ORF18, Snip1, Pbxip1, Rnf144b, Sesn2, Ero1b, Cables2, Antxrl, Raver2, Tafa4, Lsm5, Pde7b, Gpr82, Siglecl1, Phlpp1, H1f6, Extl3,
Tpd52l1, Fgd5, Cldn16, Gabrd, Wdr54, Trim65, Rrad, Ikzf2, Gbp4, Oas2, Slitrk6, Sema4d, Gpr15, Pacsin2, Acsl3, Lrrtm1, Vwc2, Sap30bp, Wnt5a, Ppp1r14a, Frmpd1, C14ORF93, Vegfa, Plekhg1, Rrs1,
Ergic2, Adamts19, Bcl2, Wdr5, Vangl1, Kcnip1, C4ORF47, Slc23a1, Eml3, Tnnt1, P2rx1, Mobp, Megf11, Tifa, Fhdc1, Spag6, Has1, Lancl3, Prss41, Pheta2, Rmi1, Serpina7, Epo, Dydc1, Cyp11a1,
Esrrg, Sostdc1, Olig1, Taf7l, Vamp5, Secisbp2l, Sgk2, Cfd, Or6a2, Gsn, Stra6, Stk24, Sel1l3, Tprg1, Frmd8, Or1j1, Gpx1, ZNF189, Cryab, Pcdha1, Tcf7l2, Plekha7, Nid2, C11ORF87, Opn1sw,
Ccdc134, Txn1, H2aj, Cnksr3, Kcnj13, Ankrd22, Mcam, Tbc1d22a, Tagap, Kprp, Pvalb, Ucn3, Vegfc, Frat2, Gjc1, RNASET2, Slc45a1, Wfdc2, Trdmt1, TP63, Fam163a, Nlrp12, ZNF623, Adarb2, Fryl,
Slc12a2, Ctrc, Mtrr, Ttr, Lzic, Clic4, Csrp1, Rerg, Myadml2, Pnliprp2, Sik3, Trh, C11ORF94, Aqp2, LHFP, Sh3d19, Tdrd3, Aspa, Abhd12b, Or1n2, Creb5, Slc39a13, Fign, OR7C2, Slc4a5,
Prlr, Corin, Rora, Khdc4, Or5a1, Kcns3, Zfp641, Phactr4, Grm1, C19ORF38, Sgk1, Slc30a8, Wfdc9, Id4, Slc16a8, Serpinf1, Pstpip2, Rab31, Tm7sf3, Cdc6, Hoxc9, Naglu, Inpp4b, Scube2, Prkcd,
C2ORF40, Shisal1, Glrx2, Il7, Nr2f1, Lama5, Olfml1, Reps2, Fkbp10, LOC101929327, Prkd1, Krt27, Enpp6, UTP14C, Ca12, Iah1, Slc22a15, Tab3, Pgm5, Chlsn, Clu, Sox10, Unc5b, Crybb3, F2r,
Acaa2, Irag1, Hydin, Ccdc126, Opalin, Gss, Rasl11a, Slc44a1, Ppard, CXORF65, Gzma, Ptpn4, Syce1, Nat8b-ps, Samd5, Ubash3b, Arhgap23, Syt9, Scin, C1ORF192, Apln, Krt18, Lrrc38, Il17re, Plekhb1,
C6ORF201, Hadha, Grm3, Trim42, Mefv, Sema6a, Lrtm2, Rgs16, Ramp3, Naa30, Lef1, Ddah1, Ppp4r4, Lamp2, Golga7, Arhgap24, Ctps1, Themis, Slco5a1, Htra4, Ezr, Acacb, Slc35f1, Trpv4, Vav3,
Cbx4

Down-regulated or lower (300):
Pak4, Ephb3, Rps12, Cimip2b, Fdft1, Exosc2, Riox2, Zfp598, Slc61a1, Art5, Exosc4, Slc38a4, Gspt2, Lmna, Afdn, Brca2, Rcan1, Rgs10, Rimklb, Susd4, Stx1a, Suox, Dmtf1, Lrrc4b, Asb5,
Tmed1, Serpinf2, Aldh1a3, Glce, Slc25a14, Hunk, Map2k3, Psmf1, Cetn3, Syn3, Sf3a3, Emilin2, Sprr1a, Akr1d1, Rbp7, Fzd2, Alkbh3, Ahctf1, Dop1b, Rhbdf1, Ppm1g, Ccdc15, Hipk3, Tyr, Dcp1b,
Fibin, Slc25a29, Tmem117, Galns, Chtf18, Bcl3, Ccl17, Tmem9b, Ptrh2, Ascl2, Setd4, Cripto, Cyp7a1, Hck, Sh2d1b1, Gpr85, Ints8, Trmt112, P2ry14, Cdc7, Cfap68, Tcea3, Ube2d3, Ramp2, Ros1,
Rnf144a, C21ORF2, Ndufb4, Timcc, Acp6, Jpt1, Chrna7, Mab21l1, Gpx5, Lyst, Slc38a12, Cdx2, Garin5a, Cdkn2b, Tbc1d23, Tsc22d1, Tmem150c, Tmlhe, Anks3, Srd5a3, Gabrg2, Rnps1, Cept1, Tlx2, Lsamp,
Fgfr3, Sfrp4, Psmb4, Stx16, Sag, Cnn1, Wwp2, Mast1, Klhl34, Slc22a2, Syt4, Adcyap1, Dmwd, Brwd1, Cst7, Sgo2a, Khdrbs2, Junb, Hspa14, E2f3, Bex3, Arhgdia, Npdc1, Ica1l, Ralyl,
Ube2q2, Rpl37a, Gtf2a2, Igsf21, Ndufaf2, Fbxl19, Clint1, Bmp10, Slc7a5, Dkk3, Pgrmc2, Fzd8, Igf1, Nptx1, Ptcra, MS4A6A, Ttl, SULT1C3, Emg1, Tyms, Bcl10, Plk5, Arhgef15, Prnp, Gtf3c2,
Bckdk, Cspp1, Ubl5, Traf7, Ssbp3, Mcph1, Ankrd6, Rnf40, Htr1a, Flot2, Edem1, C2ORF42, Patz1, Doc2a, Itga2b, Trmt11, Itga10, Paics, Tmem50a, Csnk1g2, Zfp661, Mid1, Top2b, Cog4, Gc,
Phlpp2, Insl5, C4ORF33, Fosl1, Barx2, Col9a1, Pxn, Nab2, Evx1, Radil, Rab3b, Shq1, Ltc4s, F2rl2, Slc44a2, Polr3k, Ntf5, Slc38a7, Yars2, Cibar1, Atg7, Susd2, Txndc17, Specc1l, Aarsd1,
Folr2, Syt17, Ptch1, Hspa13, Slc5a1, Lztfl1, Asnsd1, Aldh1l2, Map2k1, Hoxc6, Zbtb24, Hdac2, Ssr1, Eid2b, Slit2, C19ORF53, Stx17, Thap1, Rfx1, Dram1, Mmp9, Rcor2, Mafk, Srsf11, Naa15,
Ifit1, Dmbx1, Abt1, Dtx1, Fundc1, Bdnf, Nudt16, Catsper3, Fbxl6, Penk, Trib1, Avpr1a, Cdkn1a, Dnd1, Stard3nl, Pdik1l, Ccndbp1, Ephb6, Zfp64, Gtf2h2, Dnaaf5, Pjvk, Zfp628, Erp29, Ccdc83,
Slc25a43, Zbtb1, Rtn4ip1, Apoc2, Ly9, Prg3, Cxcr2, Hoxb6, Cmbl, Atoh1, Ghr, Cntnap4, Olfm2, Slc6a14, Crlf2, Cog5, Lman2l, Mmaa, Rps10, Kdelr2, Dand5, Scap, Grp, Uso1, Svop,
Crh, Dync2li1, Slc22a12, Nlrc4, Ubqln2, Hacd1, Tmed3, Spata7, Cdk2ap1, Bcl6, Tpbg, Marchf4, Plcb3, Asl, Serac1, Fut4, Irgc, Pde3b, Arhgdig, Armc8, C1ORF68, Slc6a15, Utp3, Fastkd5, Plscr3
